# auxotrophy (riboflavin)

Organism: Saccharomyces cerevisiae S288C
Source: Saccharomyces Genome Database phenotype annotations

Genes whose perturbation gives this phenotype (5):
- RIB1 (GTP cyclohydrolase II): unspecified, classical genetics PMID:5366000
- RIB2 (bifunctional DRAP deaminase/tRNA pseudouridine synthase RIB2): unspecified, classical genetics PMID:5366000
- RIB3 (3,4-dihydroxy-2-butanone-4-phosphate synthase RIB3): unspecified, classical genetics PMID:5366000
- RIB4 (lumazine synthase RIB4): unspecified, classical genetics PMID:5366000
- RIB5 (riboflavin synthase): unspecified, classical genetics, leaky PMID:5366000

Parent terms: is a auxotrophy
